Gene set: carboxypeptidase activity (GO:0004180)
Species: Caenorhabditis elegans
Database: WormEnrichr library GO Molecular Function 2018
Set type: genes annotated to a Gene Ontology molecular function

Genes (24):
Y16B4A.2 Y47G6A.19 suro-1 ctsa-1.2 ctsa-2 T06A4.1 ctsa-3.1 ZC434.9 T06A4.3 Y55F3AM.9 F02D8.4 ctsa-1.1 ctsa-4.1 cpd-2 cpd-1 ctsa-3.2 egl-21 Y18H1A.9 ccpp-6 Y59C2A.1 gcp-2.1 Y32F6A.5 acn-1 W01A8.6
